Life stage: 186 min post first-cleavage Ce
Species: Caenorhabditis elegans
Database: WormBase development annotations
Description: The time period encompassing the 186th minute post first cleavage at 20 Centigrade with respect to Sulston's lineage tree.
Identifier: WBls:0000297
Parent terms: is a occurrent; is a C. elegans life stage occurring during gastrulation; part of gastrulating embryo Ce

Genes expressed at this stage: WBPaper00040986 (108):
F16B12.6 C25D7.10 nhr-79 sdc-2 lin-39 B0310.2 pgp-3 sdz-38 lsy-27 eef-1A.1 madf-10 cwn-1 ceh-27 ZK185.1 isw-1 nhr-23 hlh-1 nhr-67 F21D5.9 aptf-4 nob-1 cnd-1 ceh-36 mab-5 hlh-26
dpl-1 lin-26 mir-57 ref-1 lin-11 ceh-41 mml-1 mep-1 saeg-2 sma-9 hnd-1 tbx-9 eor-1 vab-7 ceh-6 sdz-28 hlh-3 fkh-4 hsp-3 ceh-43 pes-1 C50F7.5 elt-2 nhr-49 ref-2
nhr-68 myrf-2 pal-1 ceh-16 T22C8.3 cdc-5L egl-5 pbrm-1 rbm-26 ceh-21 cep-1 his-72 R144.3 mel-28 elt-6 lin-13 zip-9 swsn-7 tps-2 pax-3 nhr-171 alr-1 moe-3 hmg-11 gadr-1
tbx-11 nhr-69 skr-8 attf-4 elt-1 glp-1 tbx-35 hmg-1.2 attf-2 pgp-2 nhr-57 end-1 pha-4 dhhc-10 pros-1 dsl-1 dpy-31 nhr-2 die-1 irx-1 tbx-38 tbx-8 sup-37 lin-32 lin-1
tlp-1 hlh-16 nhr-25 unc-130 egl-27 nfyb-1 sea-1 lir-2
